ZNF561 human tf ARCHS4 coexpression
Homo sapiens, Enrichr library ARCHS4 TFs Coexp

Set type: genes whose expression correlates most with the named gene across public RNA-seq samples
Resource: http://amp.pharm.mssm.edu/archs4

Genes (299):
MATK, EFCAB11, CTD-2311M21.2, KCNN1, ZNF789, DNMT3A, ZNF549, RP11-592N21.1, RP11-15G8.1, PPAT, PRSS40A, RO60, ZNF850, FZD7, RABGGTA, SERF1A, OCLN, MOCS3, NKAP, RP11-428G5.7, DFFA, TEX11, SLC35D4, AC003005.4, ARHGEF39,
ZNF826P, CLN8, RBM28, RAP2B, AC090498.1, DCAF16, LLPH, CIMIP2A, TFAMP1, AUH, PATJ, ZNF121, NOP58, IL18RAP, RP11-84O12.2, RPUSD4, PHC1P1, ZNF483, KBTBD7, TOR1AIP2, IGHVII-30-43, INTS6, THAP6, TMEM116, SLC52A1,
SUGT1, ZNF486, CXADR, ZNF480, RP11-345J4.5, TCTN1, KLHDC7A, GTF2A2, ZNF880, CLDN6, FSAF1, CHORDC1, ZNF100, TCEANC2, ZNF286A, ZNF43, ABRAXAS1, RP11-864N7.2, DPPA4, KDM5B, PRKX, SINHCAF, COPS7B, ANGEL2, HERC2P4,
IFT46, PANK2, PEX3, PSMB5, RRP15, MMS22L, MED17, SFXN2, ZNF90, SMIM7, ARHGAP28, RPS3P2, AC004813.1, WDR12, FBXO5, ZNF426, PRPF39, C1orf52, RP11-74M13.4, CA5A, CLCC1, LSM12, EIF4E, BEND3, ZNF649,
BNIP3P37, SERINC5, MCPH1, HES2, BMPR1A, ZNF788P, PRKRIP1, SNRPF, KCNAB3, DUXAP7, GAN, ZNF347, RPL17-C18orf32, ZNF451, XPNPEP3, METTL5, ZFP42, POLN, CEP44, TRIML2, SLC25A16, SIKE1, PAFAH1B2, G2E3, RP11-646I6.3,
PDE4C, FCSK, RPS12P5, MSH6, L1TD1, TRNAU1AP, ACVR2B, ADNP, TFPI, DNAJC2, SAXO6, GJC1, SLC36A2, FOXL2NB, PHLPP2, RP11-240B13.2, CCDC81, ESCO2, MYEF2, KRT18P59, PRR3, RP11-333E13.4, ZNF585A, TLCD1, TMEM167A,
C2orf81, LYRM4, ZBTB8B, AASS, ZNF844, TERF1, POLR1G, CCNC, ABHD12B, TRAPPC2, RP11-597G23.1, ATG10, ANKRD26, TET1, CTD-2554C21.2, SPINK9, CCDC127, TMTC3, PARP1P1, DNTTIP2, ENAH, INTS15, KCNC4, AFG2A, PIR,
SUDS3, C6orf141, ZNF738, ZNF195, RP11-467I20.3, DTWD1, TSPAN10, ZNF714, SALL4, STKLD1, DCP2, EMC3-AS1, SANBR, ZNF766, ZNF684, CFAP74, EPHA1, ZNF816, MMACHC, COA1, XRCC2, SBNO1, OTUD6A, HYPK, POLR3F,
MGC2752, RPL23AP45, CTC-539A10.7, FKTN, KIR3DX1, CTD-2540L5.9, ZNF101, SKIL, AEBP2, ZNF286B, FBXO48, WEE1, RP11-390M11.1, PLAG1, CFAP92, RPL3P5, SUV39H2, TMEM170A, TFAM, CLLU1, GTF2IP1, HHLA1, ACTR3C, COX18, VSIG10,
RPL36A-HNRNPH2, SHPRH, ZNF8, SYCP3, SPMIP5, RPP30, ARHGAP42P5, ARHGAP42P4, PA2G4P2, PLAC8, ALG14, ZNF442, PDHB, PPIL4, ZBTB3, SAMD8, ENY2, NANOG, WNK3, TSTD2, PGM3, DHX36, ANKRD18CP, SAR1A, GSTO2,
FBXO36, ZNF969P, ENPP1, RSRC1, TMEM41B, RPS27L, ZNF677, TMEM68, POLR3K, PHAX, ZNF814, MRPL42, DBF4B, ALDH7A1, YWHAQP5, ZNF675, HELLS, MTCO3P21, DYNC2LI1, DPH3, RP11-483K5.2, ZKSCAN7, ZNF528, EBPL, CRIPTO,
ZNF66, MPLKIP, AC011043.1, C13orf42, NUP210L, KNOP1, IMMP1L, PHC1, RIPPLY3, DNAH14, TEX36, SLIRP, TMCC1, RP11-58E21.1, RASL11B, ZNF562, NKAPP1, ERVMER34-1, RPS6P20, GTPBP10, TRIM59, CTB-159G17.4, NUGGC, GPRASP3
